# Mycobacterium Avium Complex Disease

Organism: Homo sapiens
Source: miEAA, HMDD precursor

microRNAs (1):
- hsa-mir-146a
